Phenotype: broad snout
Species: Mus musculus
Database: Mouse Genome Informatics, Mammalian Phenotype annotations of single-gene genotypes
Description: increased width of the anterior facial part of the face or muzzle containing the oral and nasal regions
Identifier: MP:0030189
Synonyms: wide snout
Parent terms: is a abnormal snout morphology

Genes whose perturbation gives this phenotype (18):
- Alkbh1 (alkB homolog 1, histone H2A dioxygenase): Alkbh1<tm1Klng>/Alkbh1<+> PMID:21072209
- Arid5b (AT-rich interaction domain 5B): Arid5b<Gt(ROSA)75Sor>/Arid5b<Gt(ROSA)75Sor> PMID:17143286
- Bhd (broad headed): Bhd/Y; Bhd/Bhd<+>
- crf15: crf15/crf15 PMID:12955145
- Dbf (doublefoot): Dbf/Dbf<+> PMID:9758139
- E2f4 (E2F transcription factor 4): E2f4<tm1Lees>/E2f4<tm1Lees> PMID:10983976
- Gatad2b (GATA zinc finger domain containing 2B): Gatad2b<tm1a(EUCOMM)Hmgu>/Gatad2b<+> PMID:38238293
- Ids (iduronate 2-sulfatase): Ids<tm1Muen>/Y PMID:17876721
- Idua (iduronidase, alpha-L): Idua<tm1.1Kmke>/Idua<tm1.1Kmke> PMID:19751987
- Itgb1bp1 (integrin beta 1 binding protein 1): Itgb1bp1<tm1Ref>/Itgb1bp1<tm1Ref> PMID:17567669
- Mmp2 (matrix metallopeptidase 2): Mmp2<tm1Ito>/Mmp2<tm1Ito> PMID:17400654
- Ptpn11 (protein tyrosine phosphatase, non-receptor type 11): Ptpn11<tm1Bgn>/Ptpn11<+> PMID:15273746
- Rai1 (retinoic acid induced 1): Rai1<tm1Jrl>/Rai1<+> PMID:15746153
- Rreb1 (ras responsive element binding protein 1): Rreb1<em1Rtpl>/Rreb1<+> PMID:32938917
- Schip1 (schwannomin interacting protein 1): Schip1<Gt(ROSA)77Sor>/Schip1<Gt(ROSA)77Sor> PMID:17143286
- Tbx15 (T-box 15): Tbx15<tm1Akis>/Tbx15<tm1Akis> PMID:15652702
- Tiparp (TCDD-inducible poly(ADP-ribose) polymerase): Tiparp<Gt(ROSA)79Sor>/Tiparp<Gt(ROSA)79Sor> PMID:17143286
- Tmem107 (transmembrane protein 107): Tmem107<tm1Lex>/Tmem107<tm1Lex> PMID:28954202
